Gene list: vitamin e
Species: Homo sapiens
Database: Harmonizome dataset GAD Gene-Disease Associations
Description: A chromanol that is chroman-6-ol which is substituted at position 2 by a methyl group and (also at position 2) either a saturated or a triply-unsaturated hydrocarbon chain consisting of three isoprenoid units. (Chemical Entities of Biological Interest Ontology, CHEBI_33234)
Set type: disease
Association: gene-disease associations curated from genetic association studies
Measurement: genetic association by data aggregation from genome-wide association and other genetic association studies

Genes (7):
BRAF CYP4F2 NKAIN3 P3H3 SCARB1 SLC6A1 ZPR1
